Organism: Homo sapiens
Source: Harmonizome dataset ENCODE Transcription Factor Binding Site Profiles (part 2 of 3)
Set type: transcription factor binding site profile
Association: gene-transcription factor binding site profile associations by binding of transcription factor near transcription start site of gene in cell line
Measurement: transcription factor DNA-binding by ChIP-seq

Genes, continued:
HES1, HES3, HES4, HEXB, HEXIM1, HEXIM2, HEY1, HEYL, HFE, HGFAC, HIBCH, HIC1, HIF1AN, HILPDA, HINT1, HINT2, HINT3, HIPK1, HIPK3, HIRA, HLA-DQA1, HLA-L, HLCS, HM13, HMCES,
HMG20A, HMG20B, HMGA1, HMGA2, HMGCR, HMGN2, HMGN3, HMGXB3, HMOX2, HMSD, HMX2, HNF1A-AS1, HNRNPA1, HNRNPA1P10, HNRNPA2B1, HNRNPA3, HNRNPDL, HNRNPF, HNRNPH1, HNRNPH2, HNRNPH3, HNRNPLL, HNRNPR, HNRNPU, HNRNPUL1,
HNRNPUL2, HNRNPUL2-BSCL2, HOMER3, HOOK2, HOOK3, HOTAIRM1, HOXA1, HOXA10, HOXA10-HOXA9, HOXB2, HOXB4, HOXB5, HOXB7, HOXB8, HOXC10, HOXD4, HPCA, HPCAL1, HPD, HPS3, HPS6, HPSE2, HRAS, HROB, HS1BP3,
HS3ST1, HS3ST2, HS3ST3B1, HSBP1L1, HSD17B10, HSD17B11, HSD17B14, HSD17B6, HSD3B7, HSD52, HSDL1, HSF4, HSF5, HSP90AA1, HSPA13, HSPA2, HSPA4L, HSPA9, HTR1A, HTR1E, HTR7, HTR7P1, HTT, HTT-AS, HUNK,
HYAL2, HYAL3, HYCC1, HYCC2, HYI, HYOU1, IAH1, IARS1, IBA57, ICA1L, ICAM1, ICAM2, ICOSLG, ID2, IDE, IDH1, IDI1, IDS, IDUA, IER2, IER3, IER5, IFFO1, IFFO2, IFI27L2,
IFI35, IFI6, IFITM5, IFT25, IFT38, IFT46, IFT74, IGBP1, IGF1R, IGF2BP2, IGF2BP3, IGFBP1, IGFBP4, IGFBP6, IGFLR1, IGLL5, IGSF22, IGSF9, IKBIP, IKBKB, IKBKE, IKZF2, IKZF3, IL10RA, IL12A,
IL12B, IL13, IL15RA, IL17D, IL17RB, IL17RC, IL19, IL1RAP, IL1RAPL2, IL20, IL27, IL27RA, IL6, IL6R, IL6ST, IL7, IL9, IMMP2L, IMMT, INAVA, INCA1, ING1, ING5, INHBE, INIP,
INKA1, INKA2, INO80D, INPP4A, INPP4B, INPP5A, INPP5D, INPP5E, INPP5F, INPP5K, INSIG1, INSIG2, INSL6, INSM1, INSM2, INSR, INSRR, INSYN2B, INTS1, INTS14, INTS15, INTS7, INTS8, IPO13, IPO7,
IPO8, IPO9, IQCB1, IQCN, IQGAP2, IRAG1, IRAG1-AS1, IRAK1BP1, IRAK2, IRAK4, IRF1, IRF2, IRF2BP2, IRF2BPL, IRF3, IRF4, IRF9, IRGM, IRGQ, IRS1, IRS2, IRS4, IRX3, IRX4, IRX6,
ISCA2, ISCU, ISG20, ISG20L2, ISLR2, ISM1, ISOC1, ISY1, ISY1-RAB43, ITFG1, ITFG2, ITGA1, ITGA10, ITGA3, ITGA4, ITGA7, ITGA9, ITGAV, ITGB1, ITGB3, ITGBL1, ITLN1, ITLN2, ITM2A, ITM2B,
ITM2C, ITPK1, ITPKA, ITPKB, ITPKC, ITPR2, ITPRID2, IVNS1ABP, IWS1, IZUMO4, JADE1, JADE2, JADE3, JAG1, JAG2, JAK2, JAM2, JDP2, JKAMP, JMJD1C, JMJD6, JPH1, JRK, JUN, JUNB,
JUND, JUP, KANK1, KANK2, KAT2B, KAT5, KAT6B, KATNAL1, KATNBL1, KAZALD1, KBTBD13, KBTBD3, KCMF1, KCNA1, KCNA2, KCNA3, KCNAB2, KCNB1, KCNC3, KCNC4, KCND1, KCND2, KCNE1, KCNE2, KCNG1,
KCNG3, KCNH1, KCNH4, KCNH8, KCNIP2, KCNIP4, KCNJ11, KCNJ14, KCNJ2, KCNJ5-AS1, KCNJ6, KCNK12, KCNK13, KCNK15, KCNK5, KCNN2, KCNN4, KCNQ3, KCNQ5, KCNT1, KCNV1, KCTD11, KCTD12, KCTD15, KCTD18,
KCTD19, KCTD6, KCTD8, KDELR1, KDELR3, KDF1, KDM1A, KDM1B, KDM3B, KDM4A, KDM4C, KDM7A, KDSR, KEAP1, KGD4, KHDC1, KHDC4, KHDRBS3, KHK, KIAA0040, KIAA0232, KIAA0319L, KIAA0513, KIAA0825, KIAA1143,
KIAA1191, KIAA1217, KIAA1328, KIAA1549L, KIAA1671, KIAA1958, KIF13A, KIF15, KIF18B, KIF1B, KIF1C, KIF20B, KIF21A, KIF22, KIF26A, KIF26B, KIF27, KIF2A, KIF3A, KIF5B, KIF9, KIFAP3, KIFC2, KIRREL1, KIRREL3-AS3,
KISS1R, KIT, KIZ, KL, KLC2, KLC3, KLF1, KLF10, KLF14, KLF16, KLF2, KLF5, KLF7, KLHDC10, KLHDC2, KLHDC7B, KLHDC8B, KLHDC9, KLHL12, KLHL18, KLHL2, KLHL22, KLHL26, KLHL27, KLHL30,
KLHL36, KLHL7, KLHL8, KLLN, KLRD1, KMT2D, KMT2E, KMT5A, KMT5B, KMT5C, KNL1, KPNA1, KPNA3, KPTN, KRABD5, KRI1, KRIT1, KRT8P41, KRTAP1-1, KRTAP4-6, KRTAP5-10, KRTAP5-5, KRTAP5-6, KRTCAP2, KYNU,
L2HGDH, L3HYPDH, L3MBTL1, L3MBTL3, L3MBTL4, LACTB2, LAMA5, LAMC1, LAMTOR1, LAMTOR2, LAMTOR5, LANCL2, LAPTM4A, LAPTM4B, LARP1B, LARP7, LASP1, LBR, LBX2, LCA5L, LCAT, LCE1F, LCE3A, LCLAT1, LCN12,
LCN2, LCN8, LCOR, LCORL, LCP1, LCTL, LDAF1, LDB1, LDHC, LDLRAD4, LEMD3, LENEP, LENG1, LENG9, LETM1, LETMD1, LGALS12, LGI2, LGI4, LGR4, LGR6, LHB, LHFPL2, LHFPL7, LHPP,
LHX2, LIF, LIG3, LILRB4, LIMA1, LIMD1, LIMK2, LIN52, LIN54, LIN7A, LIN7B, LIN7C, LIN9, LINC00160, LINC00207, LINC00226, LINC00229, LINC00235, LINC00240, LINC00273, LINC00339, LINC00466, LINC00475, LINC00518, LINC00574,
LINC00593, LINC00612, LINC01011, LINC01148, LINC01465, LINC01551, LINC01558, LINC01600, LINC01621, LINC01963, LINC02210, LINC02381, LINC02716, LINC02870, LINC02875, LINC02908, LINC03033, LINC03040, LINGO1, LIPC, LIX1, LKAAEAR1, LLGL2, LMBR1, LMBR1L,
LMBRD1, LMNB1, LMNTD2, LMO1, LMOD3, LMTK2, LNPEP, LNX2, LOC100128076, LOC100128164, LOC100128239, LOC100128531, LOC100128682, LOC100129034, LOC100130093, LOC100130691, LOC100130950, LOC100130987, LOC100131655, LOC100132111, LOC100132352, LOC100132356, LOC100132891, LOC100133286, LOC100190940,
LOC100192426, LOC100268168, LOC100287042, LOC100288069, LOC100288181, LOC100289561, LOC100379224, LOC100499194, LOC100505474, LOC100505478, LOC100505549, LOC100505622, LOC100505658, LOC100505666, LOC100505978, LOC100506368, LOC100506474, LOC100506585, LOC100506746, LOC100507373, LOC100507501, LOC100507577, LOC100507600, LOC100630918, LOC100630923,
LOC100652770, LOC113230, LOC145783, LOC148413, LOC150776, LOC151475, LOC153684, LOC256880, LOC283194, LOC283335, LOC283731, LOC284009, LOC284080, LOC284632, LOC284837, LOC284950, LOC285626, LOC285847, LOC286059, LOC286190, LOC339593, LOC344967, LOC389765, LOC391322, LOC400940,
LOC401463, LOC439994, LOC440028, LOC440117, LOC440461, LOC440600, LOC440700, LOC441242, LOC554223, LOC63930, LOC643542, LOC644838, LOC645513, LOC646938, LOC648691, LOC648987, LOC653486, LOC727710, LOC728084, LOC728392, LOC728743, LOC728752, LOC729609, LOC729911, LOC729966,
LOC729970, LOC730101, LOC730102, LOC730668, LOC81691, LOC93622, LONP1, LONRF2, LORICRIN, LOX, LOXHD1, LOXL1, LPA, LPAR1, LPAR2, LPCAT3, LPCAT4, LPGAT1, LPIN1, LPIN3, LPXN, LRATD2, LRBA, LRCH1, LRFN2,
LRIF1, LRIG1, LRIG2, LRIG3, LRP10, LRP11, LRP4, LRP8, LRRC1, LRRC10B, LRRC20, LRRC3, LRRC34, LRRC36, LRRC37A3, LRRC3C, LRRC4, LRRC41, LRRC42, LRRC49, LRRC4C, LRRC56, LRRC58, LRRC59, LRRC61,
LRRC71, LRRC8C, LRRC8C-DT, LRRC8D, LRRCC1, LRRFIP1, LRRFIP2, LRRK1, LRRK2, LRRN3, LRRN4, LRRTM3, LRWD1, LSM11, LSM4, LSMEM1, LSR, LSS, LTB4R, LTB4R2, LTBP1, LTBP2, LUC7L2, LURAP1L, LXN,
LY6E, LY6E-DT, LY6K, LY75, LY75-CD302, LYL1, LYN, LYPD6, LYPD6B, LYRM7, LYRM9, LYSET, LYSMD3, LZIC, LZTR1, LZTS2, M6PR, MACC1, MACF1, MACO1, MAD2L1, MADCAM1, MAF, MAFA, MAFB,
MAFF, MAFG, MAFG-AS1, MAGEA8, MAGED1, MAGIX, MALT1, MAML2, MAN1A2, MAN1C1, MAN2A1, MAN2A2, MAN2B2, MAN2C1, MANEAL, MANF, MANSC1, MAP1A, MAP1LC3C, MAP2, MAP2K1, MAP2K2, MAP2K4, MAP2K7, MAP3K1,
MAP3K10, MAP3K11, MAP3K12, MAP3K14, MAP3K15, MAP3K20, MAP3K3, MAP3K4, MAP3K5, MAP3K6, MAP4K5, MAP6D1, MAP7, MAPK1, MAPK11, MAPK14, MAPK1IP1L, MAPK3, MAPK6, MAPK8IP3, MAPK9, MAPKAPK3, MAPKBP1, MAPRE1, MAPT,
MARCHF1, MARCHF2, MARCHF3, MARCHF5, MARCHF7, MARCHF9, MARCKS, MARCKSL1, MARF1, MARK2, MARK4, MARS1, MARVELD2, MAST1, MASTL, MAT2A, MAT2B, MATCAP1, MATCAP2, MATN1, MATN2, MATN3, MATN4, MATR3, MAU2,
MAVS, MAZ, MB, MB21D2, MBD1, MBD3, MBD5, MBLAC1, MBLAC2, MBOAT1, MBOAT7, MBTPS1, MC1R, MC3R, MC5R, MCEMP1, MCF2L, MCF2L-AS1, MCF2L2, MCFD2, MCIDAS, MCM10, MCM3, MCM3AP, MCM3AP-AS1,
MCM6, MCTP1, MCTS2, MCUB, MCUR1, MDC1, MDGA1, MDM2, MDP1, ME1, ME3, MEAF6, MEAK7, MECOM, MED11, MED12L, MED13, MED13L, MED14, MED17, MED20, MED23, MED25, MED4, MEF2D,
MEG3, MEGF10, MEGF11, MEGF8, MEGF9, MELTF, MELTF-AS1, MERTK, MESP1, MESP2, MEST, MESTIT1, MET, METAP1, METTL14, METTL17, METTL21A, METTL23, METTL25, METTL25B, METTL2A, METTL2B, METTL4, METTL5, METTL6,
METTL8, MEX3B, MEX3C, MFAP3, MFSD12, MFSD2A, MFSD8, MGA, MGAT1, MGAT2, MGAT4A, MGAT5B, MGC12916, MGC16275, MGC72080, MGLL, MGME1, MGRN1, MGST2, MICAL1, MICAL2, MICAL3, MIDEAS, MIDN, MIEN1,
MIER1, MIF, MIF4GD, MINDY1, MINDY2, MINK1, MINPP1, MIPEP, MIR100HG, MIR10A, MIR1181, MIR1224, MIR1226, MIR124-2, MIR124-3, MIR126, MIR1260B, MIR1281, MIR129-1, MIR1306, MIR130A, MIR1322, MIR138-1, MIR141, MIR142,
MIR148A, MIR148B, MIR152, MIR153-1, MIR155HG, MIR17, MIR17HG, MIR181A2HG, MIR18A, MIR1908, MIR191, MIR1915, MIR1915HG, MIR193A, MIR196A1, MIR19A, MIR200C, MIR20A, MIR22, MIR22HG, MIR23A, MIR23AHG, MIR24-2, MIR26A1, MIR27A,
MIR2861, MIR29A, MIR301A, MIR3124, MIR3127, MIR3128, MIR3130-1, MIR3130-2, MIR3131, MIR3155A, MIR3155B, MIR3158-1, MIR3158-2, MIR3185, MIR3188, MIR3189, MIR3190, MIR3191, MIR3196, MIR3197, MIR31HG, MIR3200, MIR320B1, MIR328, MIR330,
MIR33B, MIR3609, MIR3613, MIR3615, MIR3618, MIR3648-1, MIR3651, MIR3654, MIR365A, MIR3663, MIR3665, MIR3678, MIR3684, MIR3687-1, MIR375, MIR3907, MIR3913-1, MIR3913-2, MIR3925, MIR3939, MIR3960, MIR425, MIR4253, MIR4254, MIR4311,
MIR4322, MIR4323, MIR4442, MIR4468, MIR4469, MIR4488, MIR4498, MIR449A, MIR449B, MIR449C, MIR4500HG, MIR4505, MIR4513, MIR4514, MIR4522, MIR4526, MIR4531, MIR4535, MIR4641, MIR4647, MIR4649, MIR4655, MIR4664, MIR4672, MIR4678,
MIR4683, MIR4686, MIR4687, MIR4690, MIR4695, MIR4697, MIR4712, MIR4724, MIR4738, MIR4739, MIR4740, MIR4743, MIR4757, MIR4758, MIR4761, MIR4777, MIR4784, MIR4787, MIR4798, MIR4801, MIR484, MIR567, MIR589, MIR601, MIR614,
MIR615, MIR618, MIR632, MIR638, MIR646HG, MIR663A, MIR663B, MIR675, MIR708, MIR759, MIR760, MIR762, MIR769, MIR770, MIR9-1, MIR9-2HG, MIR92B, MIR933, MIR942, MIRLET7I, MIS18BP1, MISO1, MITD1, MIX23, MIXL1,
MKNK2, MKS1, MLF1, MLF2, MLH1, MLLT1, MLLT10, MLLT11, MLLT3, MLNR, MLST8, MMAA, MMD2, MMP11, MMP16, MMP17, MMP23B, MND1, MNS1, MOAP1, MOB1A, MOB1B, MOB3A, MOB3B, MOGS,
MON1A, MORC2-AS1, MORC4, MORF4L1, MORF4L2, MORN3, MORN5, MOV10, MOXD1, MPC1, MPHOSPH6, MPLKIP, MPPE1, MPPED2, MRAS, MRC2, MREG, MRFAP1L1, MRGPRG, MRGPRG-AS1, MRGPRX4, MRM1, MROH8, MRPL1, MRPL11,
MRPL14, MRPL16, MRPL17, MRPL20, MRPL23, MRPL30, MRPL34, MRPL36, MRPL38, MRPL39, MRPL4, MRPL40, MRPL41, MRPL42, MRPL51, MRPL54, MRPL55, MRPL57, MRPL58, MRPS12, MRPS16, MRPS18A, MRPS18C, MRPS2, MRPS25,
MRPS33, MRPS34, MRPS5, MRPS6, MRS2, MS4A15, MS4A6E, MS4A8, MSANTD3, MSC, MSI1, MSI2, MSL1, MSL3, MSRB3, MST1, MST1P2, MSX1, MT1DP, MT1IP, MTA3, MTCH2, MTDH, MTERF1, MTERF2,
MTF1, MTFMT, MTFP1, MTFR1, MTG1, MTHFD1L, MTHFD2, MTHFS, MTMR10, MTMR3, MTMR4, MTMR6, MTMR9, MTRES1, MTRNR2L1, MTSS1, MTX1, MTX2, MUC1, MUCL1, MUS81, MVD, MYB, MYBBP1A, MYBL1,
MYC, MYCBP2, MYCL, MYCN, MYCNOS, MYEF2, MYEOV, MYG1, MYH10, MYH11, MYH16, MYH7B, MYL12A, MYL6, MYL6B, MYL9, MYLIP, MYLK-AS1, MYLK4, MYO15B, MYO18A, MYO19, MYO1B, MYO1C, MYO1D,
MYO1F, MYO1G, MYO1H, MYO3A, MYO5B, MYO7A, MYOCD, MYOF, MYOG, MYOM3, MYORG, MYRF, MYSM1, MZF1, MZT2A, MZT2B, N4BP2, N4BP2L1, N4BP3, NAA15, NAA16, NAA20, NAA35, NAA38, NAA50,
NAA80, NAAA, NABP2, NADK, NADK2, NAE1, NAGK, NALF1, NANOS1, NAP1L1, NAPA, NAPB, NAPEPLD, NAT10, NBN, NBPF1, NBPF10, NBR2, NCALD, NCAPD2, NCAPG2, NCBP1, NCBP2, NCBP3, NCDN,
NCEH1, NCK1, NCK2, NCKAP1, NCKAP1L, NCKIPSD, NCOA2, NCOA3, NCOA4, NCOA5, NCOR1, NCOR2, NDC80, NDE1, NDEL1, NDFIP2, NDNF, NDRG1, NDRG3, NDUFA5, NDUFA6, NDUFA7, NDUFA8, NDUFAB1, NDUFAF3,
NDUFAF4, NDUFAF6, NDUFB1, NDUFB10, NDUFB11, NDUFB3, NDUFB6, NDUFB7, NDUFB9, NDUFC1, NDUFS1, NDUFS6, NDUFS7, NDUFV1, NECAB2, NECAP2, NECTIN1, NECTIN2, NEDD4, NEDD4L, NEDD8, NEDD8-MDP1, NEFH, NEFL, NEK1,
NEK10, NEK4, NEK5, NEK7, NEK8, NELFA, NEMF, NEMP2, NEO1, NES, NETO2, NEU1, NEURL1, NEURL3, NEUROG1, NEUROG2, NEXMIF, NFAM1, NFASC, NFATC1, NFATC3, NFATC4, NFE2L2, NFIL3, NFKB1,
NFKB2, NFKBIA, NFKBIE, NFKBIL1, NFS1, NFU1, NFYA, NFYC, NGDN, NGFR, NHEJ1, NHERF1, NHLRC1, NHLRC2, NHSL1-AS1, NIBAN1, NICOL1, NID1, NID2, NIP7, NIPA2, NIPAL1, NIPAL3, NIPBL, NIPSNAP2,
NIPSNAP3B, NIT1, NKAIN2, NKAIN3, NKAIN4, NKAPD1, NKD1, NKD2, NKIRAS1, NKX1-2, NKX2-1, NKX2-2, NLE1, NLRP6, NLRX1, NMB, NMD3, NME1, NME1-NME2, NME2, NME3, NME4, NME9, NMNAT1, NMNAT3,
NMRAL1, NMS, NMT2, NMU, NMUR1, NOA1, NOB1, NOC3L, NOCT, NOD1, NODAL, NOG, NOL11, NOL3, NOL4, NOL4L, NOL7, NOL9, NOM1, NOP10, NOP14, NOP14-AS1, NOP53, NOTCH2, NOTUM,
NOXA1, NPAS2, NPAT, NPBWR1, NPC1, NPC1L1, NPC2, NPDC1, NPFF, NPFFR1, NPHP3, NPHP3-ACAD11, NPHP3-AS1, NPHP4, NPNT, NPPA-AS1, NPPB, NPPC, NPR1, NPR2, NPR3, NPTX1, NPTXR, NPY1R, NQO2,
NR0B1, NR1H3, NR2C1, NR2F1, NR2F2, NR4A1, NR4A2, NR4A3, NR6A1, NRADDP, NRARP, NRBF2, NRF1, NRG1, NRG2, NRGN, NRM, NRN1, NRN1L, NRP1, NRP2, NRXN2, NSA2, NSFL1C, NSG1,
NSG2, NSMAF, NSMCE2, NSMCE4A, NSUN2, NSUN4, NT5C, NT5C1A, NT5C2, NT5DC1, NT5DC2, NT5E, NTAN1, NTAQ1, NTHL1, NTMT1, NTRK1, NTRK2, NTRK3, NTS, NTSR1, NUBP2, NUDCD1, NUDCD3, NUDT15,
NUDT17, NUDT18, NUDT19, NUDT22, NUDT3, NUDT5, NUDT7, NUDT8, NUP153, NUP160, NUP205, NUP210, NUP37, NUP43, NUP85, NUPR1, NUS1, NUSAP1, NWD2, NXN, NXPH3, NXPH4, NYAP1, OAF, OARD1,
OAS2, OAZ1, OC90, OCIAD1, OCRL, OCSTAMP, ODAD1, ODAD3, ODAD4, ODAPH, ODR4, OGDHL, OGFR, OGFRL1, OIP5, OLFML2A, OLFML3, OLIG2, OMA1, OMP, OPN3, OPTN, OR10A5, OR2A14, OR2C3,
OR2L13, OR4S1, OR51G1, OR51S1, OR52N1, OR7E91P, OR8H3, ORAI1, ORC1, ORC2, ORC4, ORC6, ORMDL1, ORMDL3, OS9, OSBP, OSBPL10, OSBPL11, OSBPL3, OSBPL6, OSBPL7, OSBPL8, OSGEPL1, OSGIN1, OST4,
OTOL1, OTOP2, OTUB1, OTUD1, OTUD3, OTUD4, OTUD7B, OTULIN, OTULINL, OVCA2, OVOL2, OXCT1, OXR1, OXT, OXTR, P2RX4, P2RX7, P2RY1, P2RY11, P2RY2, P3H1, P3H2, P3H4, P4HA1, P4HTM,
PABIR1, PABPC1L, PABPC4, PACC1, PACRGL, PACS1, PACSIN3, PADI6, PAFAH2, PAG1, PAGR1, PAH, PAICS, PAIP1, PAIP2, PAK1, PAK6, PALD1, PALM3, PALS1, PAN3, PAN3-AS1, PANK1, PANK2, PANX2,
PAPOLA, PAQR4, PAQR8, PARD3, PARD6A, PARD6G, PARK7, PARL, PARM1, PARP1, PARP10, PARP14, PARP2, PARP3, PARP6, PARPBP, PASK, PATL1, PATZ1, PAX2, PAX5, PAX9, PAXBP1, PBLD, PCBD2,
PCBP2, PCCB, PCDH1, PCDH12, PCDH7, PCDH8, PCDHA4, PCDHAC1, PCDHB10, PCDHGA1, PCDHGA10, PCDHGA11, PCDHGA12, PCDHGA2, PCDHGA3, PCDHGA7, PCDHGA8, PCDHGA9, PCDHGB1, PCDHGB2, PCDHGB4, PCDHGB5, PCDHGB6, PCDHGB7, PCDHGC3,
PCED1A, PCGF1, PCGF5, PCIF1, PCM1, PCMTD2, PCNA, PCNP, PCNT, PCNX1, PCNX3, PCOLCE, PCOTH, PCP4, PCSK4, PCSK7, PCTP, PCYOX1, PDCD1, PDCD11, PDCD4, PDCD6IP, PDCL3, PDE3B, PDE4A,
PDE5A, PDE8A, PDGFA, PDGFC, PDGFD, PDGFRA, PDGFRL, PDIA4, PDIA5, PDK2, PDLIM1, PDLIM2, PDLIM7, PDP2, PDRG1, PDS5A, PDS5B, PDSS1, PDSS2, PDXDC1, PDXDC2P-NPIPB14P, PDXK, PDZD2, PDZD9, PEAK1,
PEAR1, PEBP1, PEDS1, PEDS1-UBE2V1, PEG10, PELI1, PELI2, PELI3, PELO, PENK, PER2, PERM1, PES1, PEX1, PEX10, PEX2, PEX26, PEX5, PEX7, PFDN2, PFDN4, PFKFB2, PFKFB4, PFN3, PGAM1,
PGAP3, PGBD2, PGD, PGLS, PGLYRP2, PGM2, PGRMC2, PHACTR4, PHAF1, PHAX, PHC1, PHETA2, PHF11, PHF19, PHF7, PHKA2, PHKB, PHLDA1, PHLDA2, PHLDB1, PHLPP1, PHTF2, PI4K2B, PIBF1, PIERCE1,
PIEZO1, PIGC, PIGF, PIGH, PIGL, PIGN, PIGO, PIGU, PIGV, PIGW, PIGZ, PIH1D2, PIK3AP1, PIK3CA, PIK3CD, PIK3R1, PIK3R2, PIK3R3, PIK3R5, PIM1, PIM2, PIM3, PIN1, PINK1, PINX1,
PIP4K2B, PIP5K1B, PIP5K1C, PITPNA, PITPNC1, PITPNM1, PJA2, PKD2, PKD2L2, PKHD1, PKIG, PKN1, PKN2, PKN3, PKNOX1, PKNOX2, PKP2, PKP4, PLAA, PLAUR, PLCB1, PLCB2, PLCB3, PLCD3, PLCG2,
PLCL1, PLCL2, PLD5, PLD6, PLEC, PLEKHA2, PLEKHA3, PLEKHA7, PLEKHA8, PLEKHA8P1, PLEKHF1, PLEKHF2, PLEKHG1, PLEKHG2, PLEKHG4, PLEKHH1, PLEKHH3, PLEKHJ1, PLEKHM2, PLEKHO2, PLIN3, PLK2, PLK3, PLK4, PLOD3,
PLPP1, PLPP6, PLRG1, PLSCR1, PLSCR3, PLVAP, PLXDC1, PLXDC2, PLXNA2, PLXNA4, PLXNB3, PLXNC1, PMPCB, PMS1, PMS2P4, PMVK, PNISR, PNMA2, PNMT, PNOC, PNPLA2, PNPLA3, PNPLA4, PNPLA7, PNRC1,
PNRC2, POC1A, POC1B, POC1B-GALNT4, POFUT3, POFUT4, POGLUT1, POGLUT2, POGLUT3, POLE, POLG, POLG2, POLM, POLR1D, POLR1F, POLR1G, POLR2B, POLR2C, POLR2D, POLR2G, POLR2H, POLR2I, POLR2J, POLR2J2, POLR2J3,
POLR2J4, POLR2L, POLR3A, POLR3B, POLR3E, POLR3G, POLR3H, POM121L2, POMK, POMT2, POP1, POP7, POPDC1, POPDC1-AS1, PORCN, POU2AF3, POU2F1, POU2F2, POU2F3, POU3F2, POU5F2, POU6F1, PPA1, PPA2, PPARD,
PPARG, PPAT, PPCS, PPFIA1, PPFIA3, PPFIBP1, PPFIBP2, PPIA, PPIB, PPIF, PPIH, PPIL1, PPIL4, PPIL6, PPL, PPM1D, PPM1F, PPM1H, PPM1J, PPM1N, PPME1, PPOX, PPP1CA, PPP1CB, PPP1R13L,
PPP1R14A, PPP1R14B, PPP1R15A, PPP1R16B, PPP1R26, PPP1R37, PPP1R3B, PPP1R3C, PPP1R3D, PPP1R3E, PPP1R42, PPP1R7, PPP1R9B, PPP2CB, PPP2R1A, PPP2R2A, PPP2R5A, PPP3CA, PPP3CA-DT, PPP3R1, PPP4R1, PPP4R3B, PPP5C, PPP6C, PPP6R2,
PPRC1, PPT1, PPY, PRAC2, PRADC1, PRAM1, PRAME, PRAMEF4, PRCD, PRDM1, PRDM12, PRDM4, PRDM8, PRDX2, PRDX5, PREB, PRELID1, PREP, PREPL, PREX1, PREX2, PRICKLE1, PRICKLE3, PRICKLE4, PRIM1,
PRIM2, PRIMPOL, PRKAA1, PRKAB1, PRKAB2, PRKACA, PRKAG1, PRKAG2, PRKAR1A, PRKCB, PRKCD, PRKCE, PRKCG, PRKCH, PRKCQ, PRKCSH, PRKD1, PRKY, PRLHR, PRLR, PRMT1, PRMT2IP, PRMT3, PRMT5, PRMT6

Gene set: CTCF_GM12866_hg19_2
